GO term: structural constituent of muscle
Species: Bos taurus
Database: Gene Ontology annotations
Description: The action of a molecule that contributes to the structural integrity of a muscle fiber.
Identifier: GO:0008307
Parent terms: is a structural molecule activity
Aspect: molecular function
Evidence codes: IBA biological aspect of ancestor; IEA electronic annotation; ISS sequence or structural similarity

Genes annotated directly (6):
- CAPN3 (calpain 3): enables, ISS
- CSRP3 (cysteine and glycine rich protein 3): enables, IBA; IEA
- KRT19 (keratin 19): enables, IEA; ISS
- MYL1 (myosin light chain 1): enables, ISS; IBA; IEA
- MYL6 (myosin light chain 6): enables, ISS; IBA; IEA
- SYNM (synemin): enables, IEA; IBA

Genes annotated directly: enables, IEA (7):
DAG1 JPH1 KRT18 MYH11 MYL11 MYL2 NEXN

Genes annotated directly: enables, IBA (4):
CSRP1, CSRP2, MYOM1, TCAP
